Organism: Homo sapiens
Source: Harmonizome dataset GO Biological Process Annotations 2023
Set type: biological process
Association: gene-biological process associations from curated gene annotations
Measurement: association by literature curation

Genes (32):
- ADAM17 (ADAM metallopeptidase domain 17)
- ADAMTS1 (ADAM metallopeptidase with thrombospondin type 1 motif 1)
- AIF1 (allograft inflammatory factor 1)
- AKT1 (AKT serine/threonine kinase 1)
- ANKRD17 (ankyrin repeat domain 17)
- ANXA1 (annexin A1)
- CCND2 (cyclin D2)
- CDC6 (cell division cycle 6)
- CDK10 (cyclin dependent kinase 10)
- CPAP (centrosome assembly and centriole elongation protein)
- CPSF3 (cleavage and polyadenylation specific factor 3)
- DDX3X (DEAD-box helicase 3 X-linked)
- EGFR (epidermal growth factor receptor)
- EIF4G1 (eukaryotic translation initiation factor 4 gamma 1)
- FGF10 (fibroblast growth factor 10)
- HYAL1 (hyaluronidase 1)
- KMT2E (lysine methyltransferase 2E (inactive))
- LSM10 (LSM10, U7 small nuclear RNA associated)
- LSM11 (LSM11, U7 small nuclear RNA associated)
- MBLAC1 (metallo-beta-lactamase domain containing 1)
- MTBP (MDM2 binding protein)
- PLCB1 (phospholipase C beta 1)
- RDX (radixin)
- RGCC (regulator of cell cycle)
- RPTOR (regulatory associated protein of MTOR complex 1)
- RRM1 (ribonucleotide reductase catalytic subunit M1)
- RRM2 (ribonucleotide reductase regulatory subunit M2)
- SASS6 (SAS-6 centriolar assembly protein)
- STIL (STIL centriolar assembly protein)
- STOX1 (storkhead box 1)
- TFDP1 (transcription factor Dp-1)
- UBE2E2 (ubiquitin conjugating enzyme E2 E2)

Gene list: positive regulation of G1/S transition of mitotic cell cycle
Any cell cycle regulatory process that promotes the commitment of a cell from G1 to S phase of the mitotic cell cycle. (Gene Ontology, GO_1900087)
Link: http://amigo.geneontology.org/amigo/term/GO_1900087
